Chagas Cardiomyopathy
Homo sapiens, Rat Genome Database disease ontology annotations

A disease of the CARDIAC MUSCLE developed subsequent to the initial protozoan infection by TRYPANOSOMA CRUZI. After infection, less than 10% develop acute illness such as MYOCARDITIS (mostly in children). The disease then enters a latent phase without clinical symptoms until about 20 years later. Myocardial symptoms of advanced CHAGAS DISEASE include conduction defects (HEART BLOCK) and CARDIOMEGALY.

Identifier: DOID:9004422
Synonyms: Cardiovascular Trypanosomiasis; Myocarditis, Chagas
Parent terms: is a cardiomyopathy; is a Chagas disease
Evidence codes: IAGP association of genotype and phenotype; IEP expression pattern; ISO sequence orthology

Genes annotated directly (8):
- CXCL8 (C-X-C motif chemokine ligand 8): disease progression, IAGP PMID:22537745
- HLA-DRB1 (major histocompatibility complex, class II, DR beta 1): susceptibility, IAGP PMID:19811437
- IL10 (interleukin 10): treatment, ISO PMID:24055715
- IL23A (interleukin 23 subunit alpha): ISO PMID:28356392
- MBL2 (mannose binding lectin 2): severity, IAGP PMID:26745156
- NOS2 (nitric oxide synthase 2): treatment, ISO PMID:10072717
- PCNA (proliferating cell nuclear antigen): ISO PMID:12435130
- PIK3CG (phosphatidylinositol-4,5-bisphosphate 3-kinase catalytic subunit gamma): ISO PMID:29666415 | disease progression, IEP PMID:29666415; ISO PMID:29666415
